Gene list: Malignant eccrine spiradenoma
Species: Homo sapiens
Database: Enrichr library Rare Diseases GeneRIF ARCHS4 Predictions
Set type: genes associated with a disease
Resource: https://www.ncbi.nlm.nih.gov/gene/about-generif

Genes (200):
ABL1, ACAP3, ADAMTS12, AEBP1, APOD, APOLD1, APP, ARFGAP1, ARHGAP35, ARHGEF2, ATN1, ATP2B4, ATXN2L, BACE2, BAHCC1, BCR, BIRC7, BMP1, BTBD2, C10orf90, CABLES1, CADM4, CALML5, CAPNS2, CCAR2,
CD34, CD81, CDC42EP1, CDK2, CDK6, CELSR2, CENPB, CERKL, CHD4, CHSY3, CHTF18, CIC, CLCN7, CLIP2, CNOT12, COL11A2, COL16A1, COL22A1, COL4A2, COL7A1, CPSF1, CPXM1, CSPG4, CSRP1, CSTA,
CX3CL1, CYSLTR2, DAB2IP, DAG1, DCT, DDR1, DSC3, DVL3, ECM1, EEF1G, EMID1, EMILIN1, EP400, EPHB3, ERF, ETV6, FAM167B, FAM168B, FMN1, FOXN1, FRG2DP, FSCN1, GALNT2, GANAB, GIPC1,
GIT1, GNB1, GOLGA8N, GPAT4, GPC1, GRAMD4, HHEX, HMG20B, HMGB1P21, HNRNPA3, HNRNPUL1, HR, HSPB1, IFFO2, IGSF3, IGSF8, IL24, IL33R, INCENP, INTS1, IRF6, ITPKB, JUP, KDM5C, KHSRP,
LDB1, LTBP3, LZTS1, LZTS2, MACROH2A1, MAP3K6, MARVELD1, MCAM, MDFI, MED15, MEGF8, MELTF, MFGE8, MFSD12, MIA, MLANA, MLLT1, MMP14, MMP17, MRC2, MTSS2, MYO18A, NCOR2, NDST1, NECTIN1,
NFE2L1, NOTCH3, NUMA1, OCA2, PLEKHA4, PLEKHG5, PLOD3, PLXNA1, PLXNB3, PMEL, POLR2A, PPP1R12C, PPP6R1, PRKCSH, PRRC2A, PTK7, PTPN11, PTPN23, PTPRU, PYGB, RAI1, RHBDF1, RP11-20I20.1, RP11-325P15.1, RP11-611O2.2,
RPL9P8, RUNX1, RUSF1, S100A1, SBF1, SCAF1, SCARF2, SCRIB, SDC3, SELENON, SERPINB13, SERPINE2, SH3PXD2A, SH3PXD2B, SLC1A4, SLC24A5, SLC45A2, SMARCD1, SORBS3, SORT1, SPARC, SREBF2, ST3GAL4, ST6GALNAC2, STAC2,
STT3B, TACSTD2, TAOK2, TBC1D16, TEKTIP1, TFAP2A, TIMP2, TMPRSS11A, TNC, TNRC18, TOP2B, TP63, TRIM29, TSSK1A, TTYH3, TUBGCP6, TYR, TYRP1, UCN2, VARS1, VAT1, ZBTB12, ZC3H7B, ZMIZ1, ZNF469
